microRNA set: regulation of cellular response to gamma radiation (GO:1905843)
Species: Mus musculus
Database: miEAA, GO Annotations indirect mature

microRNAs (11):
- mmu-miR-3100-3p
- mmu-miR-342-3p
- mmu-miR-377-3p
- mmu-miR-466f-3p
- mmu-miR-466f-5p
- mmu-miR-466q
- mmu-miR-467f
- mmu-miR-542-3p
- mmu-miR-669c-3p
- mmu-miR-672-3p
- mmu-miR-704
